Organism: Schizosaccharomyces pombe
Source: Gene Ontology annotations
Aspect: molecular function
Evidence codes: EXP inferred from experiment; IBA biological aspect of ancestor; IDA direct assay; IEA electronic annotation; ISO sequence orthology; TAS traceable author statement

Genes annotated directly (9):
- fft3 (protein Fft3): enables, EXP PMID:31575705
- rad52 (DNA recombination mediator Rad52 (previously Rad22)): enables, TAS PMID:8290356
- rhp1602 (DNA translocase Rhp16b): enables, ISO
- rhp23 (UV excision repair protein rhp23): enables, IEA; ISO
- atl1 (alkyltransferase-like protein Atl1): enables, IDA PMID:16679453; IBA
- rhp42 (DNA repair protein Rhp42): enables, IEA; ISO
- rhp14 (DNA repair protein): enables, IEA; IBA
- mag1 (DNA-3-methyladenine glycosylase Mag1): enables, IDA PMID:15722486; IEA
- swi10 (DNA repair endonuclease non-catalytic (ERCC1) subunit Swi10): enables, IEA; IBA

Genes annotated directly: enables, IEA (7):
eso1, kpa1, mag2, pku70, pku80, rev1, rhp41

Genes annotated directly: enables, IBA (7):
pso2, nbs1, ssb1, rad16, smc6, rad15, ssb3

Further genes annotated to more specific terms (3):
- hnt3 (aprataxin-like protein)
- myh1 (DNA adenine glycosylase Myh1)
- pol4 (DNA polymerase X family)

GO term: damaged DNA binding
Binding to damaged DNA.
Identifier: GO:0003684
Parent terms: is a DNA binding
Child terms with annotated genes: alkylated DNA binding (3); oxidized DNA binding (1); DNA-(abasic site) binding (1); single-strand break-containing DNA binding (2)
